Organism: Mus musculus
Source: miEAA, miRWalk Pathways mature

microRNAs (5):
mmu-miR-122-5p, mmu-miR-23b-3p, mmu-miR-24-3p, mmu-miR-26a-5p, mmu-miR-743a-3p

microRNA set: mmu00630 Glyoxylate and dicarboxylate metabolism
